Organism: Homo sapiens
Source: Harmonizome dataset TISSUES Text-mining Tissue Protein Expression Evidence Scores
Set type: tissue
Association: protein-tissue associations from automated text-mining of biomedical literature
Measurement: association by text-mining

Genes (393):
CLEC2A, LPAR6, LPP, LIPH, DSG4, CDSN, TRPS1, CYLD, KRT31, UBR1, KRT15, CPZ, KRTAP11-1, PLEKHG7, AR, MRPS7, KRT32, SP6, SLITRK1, SRD5A2, CCNQ, FOXO4, MGAM, UBE2QL1, CD34,
KRTAP2-3, MSS51, KRT35, ZNF271P, CD200, LCE5A, KRT86, HR, PKP1, MBTPS2, DOCK6, TYR, KRTAP2-1, KRT25, F8, KRT72, ZNF397, KRT81, PMEL, HSD17B1P1, SMUG1, HRNR, FUS, ARHGAP31, MLANA,
CD68, ZNF396, TCHH, ERAL1, HBA2, KRT33A, SELENOM, HBA1, RECQL4, RAB11FIP4, IFRD2, NF1, KRT37, KRT33B, FLG, ZNF407, DSC3, CD4, LEP, MITF, TNFRSF1B, EBP, SNX13, DSG1, KRT16,
MORC3, KRT38, PSMB4, TP63, KRT74, IKBKG, HEMK1, TGFB2, A1CF, PLD4, BCR, ZCCHC7, JAML, EWSR1, GKN1, KCTD1, SARS1, ITGA2, MS4A2, SP3, COL7A1, DGCR6, FERD3L, FBXO17, CD79A,
ZNF12, TP53, KRT75, RPA4, VIM, NISCH, IDH1, DGCR2, PTN, EGFR, DSC2, GJB2, IKZF4, PAF1, MC1R, SHBG, NAA20, KRT14, STX17, LRP5, TARS1, DCD, WDR13, COL17A1, LGALS12,
ULBP3, CST7, CD5, KRT20, NOVA2, IVL, CYP4F8, GZMH, DDX11L8, ADCK2, ANTXR2, ZNF365, APOL2, IFNA6, BMS1, PCBD1, RDH11, RPTN, CAMP, KCNK9, KCNT1, FGF5, KRT17, MLPH, DSG3,
POMC, FGF7, ATP8A2, IL2, IDH2, GNAS, CCNY, HLA-DMB, GNA12, KAT6B, TG, MYO1D, BSCL2, SPINK5, MED10, KRT36, SRD5A1, IGF1, MC2R, VEZT, IPO8, FOXN1, TPH1, SCN10A, KRT7,
PIP, SUPT6H, FOXK2, CDKN2A, KRT34, HLA-C, PITRM1, CALCA, OTOR, ANKK1, P4HA1, CDK5RAP1, PTH, JUP, PLEKHM3, DAGLB, C1D, EXT1, BEST4, IPO13, SLC45A2, DCAF7, PRPS1L1, ESR1, PDLIM4,
SCN11A, TBXT, PLIN1, S100A3, NES, DDX11, UBA52, PDSS1, PDPN, MAPKAPK3, TADA3, TLE2, SSNA1, BCL6, BTNL2, TRH, UROS, DOCK3, GJB6, ZNF24, C3orf18, TYRP1, HLA-DQA2, FBLN5, HLA-DQA1,
GPC6, OPRM1, AIRE, TFCP2, AHSG, CD99, AMFR, GALK1, NOP2, PROCR, CAPRIN2, TNF, NCAM1, CCT2, FOXK1, CLINT1, IFNA2, HCCS, ENO2, KRT19, ELP1, CRH, UNC119, MYT1L, DCPS,
ICAM1, RICTOR, S100B, CPN1, PRKDC, PRR4, EP400, TAC1, DPF2, NDE1, EDARADD, CNGA1, CACNA2D2, NPNT, KRT5, STS, LXN, PLXNC1, BET1, TULP1, FBF1, SVIL, GALT, BIN3, AKR1D1,
ALPG, ALPL, ALPP, HOXC13, PTCH1, AGK, HLA-DQB1, ACP4, CD7, EFHC1, EXTL3, LMNA, TES, ABCC9, DHRS9, GABRA2, WAPL, PER1, GLI1, DNAI1, FGF18, ALB, S100A7, TGFB1, SOX10,
RNASE7, AFP, TGM1, B2M, CEBPZ, RBPJ, EPRS1, C3, FRAS1, FAT4, ELOB, CDKN3, HACL2, AOPEP, PCSK7, TRIP12, IL1A, MPIG6B, CRHR1, INS, GGT2P, SUGP1, ESR2, NKX2-1, SRL,
TGM3, F9, MIR221, CGA, NGFR, FTL, BSN, PTGDR2, FTH1, BCS1L, SLC6A15, PTGDR, CRP, WARS1, INSC, FN1, WRAP73, CLDN11, DKK1, APPL1, BLOC1S4, MN1, DKK4, FOXG1, NARS1,
FGF2, RAB27A, SIGLEC14, FRZB, VCP, IRF6, MCM8, OAT, HRAS, COX5A, PNP, GOLPH3, SCN9A, SYVN1, HLA-F, HCG4P11, ZMYND10, PSMA2, PRLR, VCAN, MYO5A, CXCL1, FAIM2, CDH19, GNPTAB,
CFP, SLC6A11, ASRGL1, CMAS, NEUROD1, USP18, GJA3, TPT1, CNR1, KRT1, NOTCH1, KRT6A, NRTN, COL1A1, PROX1, ALOX15B, PTPRC, TBX1

Set: scalp
The part of the integument of the human head usually covered with hair in both sexes or the part of an animal (as a wolf or fox) corresponding to the human scalp. (BRENDA Tissue and Enzyme Source Ontology, BTO_0001809)
